Gene set: PMC4388387-pone.0122333.s001.xls-HCC38 WTG Down 24h-Unnamed 1
Species: Homo sapiens
Database: Enrichr library Rummagene signatures
Study: PMC4388387
Set type: gene sets mined from supplementary tables of open-access papers
Resource: https://rummagene.com/

Labelled down (248):
HTR2A, PTCHD4, CAND2, NOS1AP, SULF2, ENTPD8, LRRTM4, PCSK4, TCP11L2, OPN3, GPR173, ARFGEF3, LYPD3, UGT2B4, HLA-DQA2, HLA-DQA1, SLIT2, TMEM217B, PRSS23, CARD6, PALMD, PRR16, DAPK1, SLC24A3, EPAS1,
MGARP, KAT2B, SVOPL, CYYR1, YPEL5, THRSP, GAS1, FAM180A, ELN, TMEM217, TLR6, TFPI, PPL, RNF150, MTSS1, SYNPO, COL8A1, ANKRD44, P3H2, BNIPL, UGT2B11, DEPTOR, TUFT1, ADAMTS1, ARMH1,
FZD8, SLC16A4, LMO1, APOE, NR3C2, ATP13A2, FAT4, PDE1C, ATP8B1, HCN2, ADAMTS5, SRPX, TP53INP2, CXCL12, RCAN2, PCDH8, ITGB3, SERPING1, PLA2R1, CP, ILDR1, EPHA4, S100A8, FRK, DPYD,
GYPC, ADAMTS3, TLR3, PRR15, SPARC, OLFM4, KCNK15, SYNJ2, CERS4, CYP26A1, NTRK2, PPARA, UGT2B15, MDGA2, PRLR, MINDY1, ACVR1C, SLC9A9, TSPAN1, GRAMD1C, VASN, PLSCR4, HTR1D, ETS2, UST,
OLR1, LMCD1, CTSO, AGPAT2, RASGRP3, IGFBP2, PHYHIPL, SOX6, TRAM2, TMCC3, LIX1, PDGFRA, KCNK2, PLD1, NBEA, RHOU, PEX11A, RBP4, UGT2B28, ERBB4, FABP3, SEMA3D, MAB21L1, LGR5, UGT3A1,
CLIP3, RAB26, PLPPR4, ITGA11, MUC1, CD14, FBLN5, GDF6, UGT2B17, ARHGAP28, PRKG1, TNFSF15, PDGFRL, CRISP3, DAB2, PNKD, SLC17A5, MXD4, SPTLC3, KLHL24, CST6, SPP1, FHL1, VGLL3, FREM3,
STEAP4, CHRM3, BRINP2, PPP1R3C, SLC34A2, MYO3B, MPC1, ETS1, TNIK, RARB, ANGPT1, UGT2B10, FBN1, GGN, FBXO32, ADHFE1, BBOX1, UCN2, PI15, THSD7A, BMF, KCNK3, SYT12, SLC44A3, TNFSF10,
GRIN2A, UGT2B7, TGM2, BTC, SULT1E1, FFAR4, GLT8D2, TXNIP, GLCCI1, FAXDC2, GPR155, MAF, SRGN, TMEM45B, SATB1, SIRT4, CLSTN3, TP53INP1, CMBL, SORBS2, INPP4B, SELENOP, TNFAIP6, CHI3L1, TMEM63C,
LDLRAD4, LRP1, LAMA4, HLA-DQB1, AFF2, RERG, SLC15A2, IL17RE, KITLG, BCHE, YPEL2, LIPH, MME, SLC4A4, PLAC8, TIMP3, PTCHD1, THRB, CDH19, SULF1, UGT3A2, RBMS3, UNC5C, TSHZ2, PLA2G4C,
MB, ANGPTL4, BMPR1B, ZG16B, DIO2, HLA-DQB2, SEMA3E, FRAS1, EDIL3, RNF144B, CSF1, NME7, BICC1, PRUNE2, PDE8B, OLFML3, GNAO1, PTGFR, C8G, PIEZO2, LIMCH1, VTCN1, RPS6KA2
